TTC22 (Homo sapiens): relations recorded in curated interaction databases

TTC22 interacts with HNF4A (BIND) [PMID 14988562]; KIF23 (BioGRID) [PMID 31586073].